Organism: Caenorhabditis elegans
Source: Gene Ontology annotations
Aspect: biological process
Evidence codes: IEA electronic annotation

Genes annotated directly: involved in, IEA (13):
sls-2.3, sls-2.11, sls-2.10, sls-2.6, sls-2.1, sls-2.13, sls-2.7, sls-2.15, sls-2.4, sls-2.16, sls-2.5, F36H12.65, sls-2.14

Further genes annotated to more specific terms (3):
B0205.15, fox-1, xol-1

GO term: mRNA trans splicing, via spliceosome
The joining together of exons from two different primary transcripts of messenger RNA (mRNA) via a spliceosomal mechanism, so that mRNA consisting only of the joined exons is produced.
Identifier: GO:0000365
Synonyms: nuclear mRNA trans splicing, via spliceosome
Parent terms: is a mRNA splicing, via spliceosome
Child terms with annotated genes: mRNA alternative trans-splicing (2); mRNA trans splicing, SL addition (1)
